# Ru-32514

Organism: Homo sapiens
Source: Probes & Drugs

Targets (16):
- GABRA1 (gamma-aminobutyric acid type A receptor subunit alpha1): biochemical pActivity 7.21
- GABRA2 (gamma-aminobutyric acid type A receptor subunit alpha2): biochemical pActivity 7.21
- GABRA3 (gamma-aminobutyric acid type A receptor subunit alpha3): biochemical pActivity 7.21
- GABRA4 (gamma-aminobutyric acid type A receptor subunit alpha4): biochemical pActivity 7.21
- GABRA5 (gamma-aminobutyric acid type A receptor subunit alpha5): biochemical pActivity 7.21
- GABRA6 (gamma-aminobutyric acid type A receptor subunit alpha6): biochemical pActivity 7.21
- GABRB1 (gamma-aminobutyric acid type A receptor subunit beta1): biochemical pActivity 7.21
- GABRB2 (gamma-aminobutyric acid type A receptor subunit beta2): biochemical pActivity 7.21
- GABRB3 (gamma-aminobutyric acid type A receptor subunit beta3): biochemical pActivity 7.21
- GABRD (gamma-aminobutyric acid type A receptor subunit delta): biochemical pActivity 7.21
- GABRE (gamma-aminobutyric acid type A receptor subunit epsilon): biochemical pActivity 7.21
- GABRG1 (gamma-aminobutyric acid type A receptor subunit gamma1): biochemical pActivity 7.21
- GABRG2 (gamma-aminobutyric acid type A receptor subunit gamma2): biochemical pActivity 7.21
- GABRG3 (gamma-aminobutyric acid type A receptor subunit gamma3): biochemical pActivity 7.21
- GABRP (gamma-aminobutyric acid type A receptor subunit pi): biochemical pActivity 7.21
- GABRQ (gamma-aminobutyric acid type A receptor subunit theta): biochemical pActivity 7.21
